Phenotype: metabolite content increased
Species: Caenorhabditis elegans
Database: WormBase phenotype annotations
Description: Animals exhibit an increase in the quantity of metabolites, small molecule products or intermediates required for the metabolic functioning of the cell or organism.
Identifier: WBPhenotype:0002357
Parent terms: is a metabolic pathway variant

Genes whose perturbation gives this phenotype (8):
- haao-1 (3-hydroxyanthranilate 3,4-dioxygenase): (allele) WBPaper00041487
- grk-2 (G protein-coupled receptor kinase 2): (allele) WBPaper00050796
- W02B3.8 (ncRNA): (allele) WBPaper00050796
- argn-1 (Arginase): (allele) WBPaper00059575
- kynu-1 (Kynureninase): (allele) WBPaper00041487
- kmo-1 (Kynurenine 3-monooxygenase): (allele) WBPaper00041487
- oatr-1 (putative ornithine aminotransferase, mitochondrial): (allele) WBPaper00059575
- T14B4.19 (Tantalus domain-containing protein): (allele) WBPaper00045575
